Organism: Homo sapiens
Source: Enrichr library CellMarker 2024
Set type: marker genes of a cell type
Resource: http://bio-bigdata.hrbmu.edu.cn/CellMarker/

Genes (18):
- LYZ (lysozyme)
- C5AR1 (complement C5a receptor 1)
- FCGR3A (Fc gamma receptor IIIa)
- CD14 (CD14 molecule)
- S100A8 (S100 calcium binding protein A8)
- ITGAX (integrin subunit alpha X)
- THBS1 (thrombospondin 1)
- CD38 (CD38 molecule)
- VCAN (versican)
- HLA-DRA (major histocompatibility complex, class II, DR alpha)
- ITGAM (integrin subunit alpha M)
- CD163 (CD163 molecule)
- FCER1G (Fc epsilon receptor Ig)
- CSF1R (colony stimulating factor 1 receptor)
- S100A9 (S100 calcium binding protein A9)
- FCGR1A (Fc gamma receptor Ia)
- FCN1 (ficolin 1)
- EREG (epiregulin)

Gene set: Monocyte Skin Human
